# GO0051988 regulation of attachment of spindle microtubules to kinetochore

Organism: Mus musculus
Source: miEAA, miRWalk GO mature

microRNAs (8):
- mmu-miR-124-3p
- mmu-miR-133a-3p
- mmu-miR-1a-3p
- mmu-miR-26a-5p
- mmu-miR-301b-3p
- mmu-miR-30e-5p
- mmu-miR-340-5p
- mmu-miR-425-5p
